GO term: endomitotic cell cycle
Species: Rattus norvegicus
Database: Gene Ontology annotations
Description: A mitotic cell cycle in which chromosomes are replicated and sister chromatids separate, but spindle formation, nuclear membrane breakdown and nuclear division do not occur, resulting in an increased number of chromosomes in the cell.
Identifier: GO:0007113
Parent terms: is a mitotic cell cycle
Aspect: biological process
Evidence codes: ISO sequence orthology; ISS sequence or structural similarity

Genes annotated directly (2):
- Cib1 (calcium and integrin binding 1): involved in, ISS; ISO
- Uba3 (ubiquitin-like modifier activating enzyme 3): acts upstream of or within, ISO
